# Cp190 (Centrosomal protein 190kD) (part 3 of 3)

Organism: Drosophila melanogaster
Source: GTRD 18.06
Method: at least one ChIP-seq meta-cluster of the factor in the promoter, -1000 to +100 bp from the transcription start site

Bound genes, continued:
mir-9380, mir-9384, mir-954, mir-966, mir-982, mir-983-1, mir-986, mir-994, mir-995, mir-9a, mir-ban, mir-iab-8, Miro, mirr, Mis12, Mitofilin, mkg-p, Mkk4, Mkp, MKP-4, Mkp3, Mkrn1, Mks1, Mlc-c, mld,
mldr, Mlf, Mlh1, mlt, MME1, Mmp1, Mmp2, Mms19, mms4, mmy, Mnat9, mnb, mnd, MnM, Mnn1, Mnr, Mnt, Mo25, Mob2, Mob4, Moca-cyp, Mocs1, Mocs2A, Mocs2B, mod,
mod(mdg4), modSP, Moe, mof, moi, mol, mon2, Mondo, moody, mop, mor, mora, morgue, Mos, Mov10, Mp, MP1, Mpc1, Mpcp2, Mpp6, Mppe, Mps1, mre11, mRF1, MRG15,
MrgBP, Mrgn1, mri, mrj, Mrm2, mrn, mRNA-cap, MRP, Mrp4, mRpL1, mRpL10, mRpL11, mRpL12, mRpL13, mRpL14, mRpL15, mRpL16, mRpL17, mRpL18, mRpL19, mRpL2, mRpL20, mRpL21, mRpL22, mRpL23,
mRpL24, mRpL27, mRpL28, mRpL3, mRpL30, mRpL32, mRpL33, mRpL34, mRpL35, mRpL36, mRpL37, mRpL38, mRpL39, mRpL4, mRpL40, mRpL41, mRpL42, mRpL44, mRpL45, mRpL47, mRpL48, mRpL49, mRpL50, mRpL51, mRpL52,
mRpL53, mRpL54, mRpL55, mRpL9, mRpS10, mRpS11, mRpS14, mRpS16, mRpS17, mRpS18A, mRpS18B, mRpS18C, mRpS21, mRpS22, mRpS23, mRpS25, mRpS26, mRpS28, mRpS29, mRpS30, mRpS31, mRpS33, mRpS34, mRpS35, mRpS6,
mRpS9, mRRF1, Mrtf, mrva, msb1l, MSBP, msd1, Msh6, msi, msk, msl-1, msl-2, msl-3, msn, Msp300, msps, mst, Mst36Fa, Mst85C, Mt2, mt:ATPase6, mt:ATPase8, mt:CoIII, mt:lrRNA, mt:ND3,
mt:ND4L, mt:ND5, mt:ori, mt:tRNA:Arg-TCG, mt:tRNA:Asp-GTC, mt:tRNA:Cys-GCA, mt:tRNA:Glu-TTC, mt:tRNA:Gly-TCC, mt:tRNA:His-GTG, mt:tRNA:Lys-CTT, mt:tRNA:N, mt:tRNA:Pro-TGG, mt:tRNA:Ser-GCT, mt:tRNA:Ser-TGA, mt:tRNA:Tyr-GTA, mt:tRNA:Val-TAC, MTA1-like, Mtap, Mtch, mtd, mtDNA-helicase, mTerf3, mTerf5, MTF-1, mtgo,
mth, Mthfs, mthl1, mthl10, mthl14, mthl15, mthl2, mthl3, mthl5, mthl7, mthl8, mthl9, Mtl, mtm, Mtmr6, MtnA, MtnB, mTor, Mtp, Mtpalpha, MTPAP, Mtpbeta, Mtr4, mts, mtsh,
mtSSB, mTTF, mtTFB2, mu2, mub, muc, mud, Mul1, Mulk, Mur11Da, Mur2B, mura, mus101, mus201, mus301, mus304, mus312, mus81, muskelin, mute, Muted, Mvb12, Mvd, Mvk, Mvl,
mxc, mxt, Myb, Mybbp1A, Myc, myd, Myd88, myo, Myo28B1, Myo31DF, Myo61F, Myo95E, MYPT-75D, mys, Mys45A, Myt1, N, Naa15-16, Naa20A, Naa20B, Naa30A, Naa35, Naa40, Naa60, Naa80,
Naam, Nab2, nac, Nacalpha, nAChRalpha3, nAChRalpha7, nAChRbeta3, NaCP60E, Nadk1a, Nadk1b, Nadk2, Nadsyn, Nagk, nahoda, Nak, nan, nanos, NANS, Nap1, NaPi-III, Naprt, narya, Nasp, NAT1, nau,
Naus, Naxd, Naxe, Nazo, Nbr, nbs, NC2alpha, NC2beta, Nca, Ncc69, ncd, Nckx30C, nclb, ncm, Ncoa6, Nct, ND-13A, ND-13B, ND-15, ND-18, ND-19, ND-20, ND-23, ND-24, ND-30,
ND-39, ND-42, ND-49, ND-51, ND-75, ND-ACP, ND-AGGG, ND-ASHI, ND-B12, ND-B14, ND-B14.5A, ND-B14.5B, ND-B14.7, ND-B15, ND-B16.6, ND-B17, ND-B17.2, ND-B18, ND-B22, ND-B8, ND-MLRQ, ND-MNLL, ND-MWFE, ND-PDSW, ND-SGDH,
Ndae1, Ndc1, Ndc80, Ndf, Ndfip, NdufA3, NdufV3, neb, Neb-cGP, nebu, Nedd4, Nedd8, nej, Nelf-A, NELF-B, Nelf-E, Nemp, nemy, Neos, Nep1, Nep2, Nep7, Nepl16, Nepl19, Nepl20,
Nepl3, Nepl4, Nepl8, nero, nes, nesd, net, NetA, NetB, neur, Neurl4, Nf-YA, Nf-YB, Nf-YC, Nf1, NFAT, ng4, Nha1, Nha2, Nhe1, Nhe2, Nhe3, NHP2, NijB, Nin,
ninaB, ninaE, ninaG, NiPp1, Nipped-A, Nipped-B, Nipsnap, NitFhit, NK7.1, NKAIN, nkd, NLaz, Nle, Nlp, nmd, Nmda1, Nmdar1, Nmdmc, nmdyn-D6, nmdyn-D7, Nmnat, nmo, Nmt, Nna1, Nnf1a,
Nnf1b, Nnk, Nnp-1, NO66, Noa36, noc, Noc1, Noc2, Noc3, nocte, nod, noi, nolo, nom, Non1, Non2, Non3, nonA, nonA-l, nonC, Nop10, Nop17l, nop5, Nop56, Nop60B,
nopo, Nopp140, nord, norpA, Nos, Nost, not, Not1, Not10, Not11, Not3, Np, NP15.6, Npc1a, Npc2a, Npc2b, Npc2c, Npc2e, Nph, Npl4, Nprl2, Nprl3, Nrd1, Nrg, Nrt,
nrv1, nrv2, nrv3, Nrx-1, Nrx-IV, Ns1, Ns2, Ns3, Ns4, NSD, Nse1, Nse4, Nsf2, nsl1, nSMase, nst, Nsun2, Nt5a, Nt5b, Nt5c, Ntan1, ntc, Ntf-2, Ntf-2r, Nthl1,
Ntmt, NTPase, NtR, Nuak, nub, Nubp1, Nubp2, Nubpl, NUCB1, nudC, nudE, nuf, Nuf2, Nufip, Nulp1, numb, Nup107, Nup133, Nup153, Nup154, Nup160, Nup188, Nup205, Nup214, Nup35,
Nup358, Nup37, Nup43, Nup44A, Nup50, Nup54, Nup58, Nup62, Nup75, Nup93-1, Nup93-2, Nup98-96, Nurf-38, nwk, nxf2, Nxf3, nxf4, Nxt1, O-fut1, O-fut2, oaf, Oat, Oatp30B, Oatp33Ea, Oatp33Eb,
Oatp58Dc, Oatp74D, obe, Obp18a, Obp28a, Obp47b, Obp56b, Obp93a, Obp99b, Obsc, obst-A, obst-G, oc, ocm, Ocrl, Oct-TyrR, Oda, Odc2, Odj, OdsH, Oga, Ogdh, Ogg1, ogre, ohgt,
okr, olf186-M, olf413, Oli, omd, ome, opa, Opa1, Opbp, opm, Optix, or, Or2a, Or59a, Or63a, Or67b, Or71a, Or88a, Or92a, Or9a, Orai, orb, orb2, Orc2, Orc3,
Orc4, Orc5, Orc6, Orcokinin, orion, ORMDL, Orp8, osa, Osbp, Oscillin, Oseg1, Oseg2, Oseg5, Oseg6, osi, Osi17, Osi2, Osi8, osp, Ost48, OstDelta, Ostgamma, osy, Ote, otk,
OtopLc, otp, out, ova, ovo, ox, OXA1L, oxt, oys, p, p115, p120ctn, p130CAS, p23, p24-1, P32, p38a, p38b, p47, p53, P58IPK, P5CDh1, P5cr, P5cr-2, pAbp,
Pabp2, pad, Paf-AHalpha, Paics, pain, Paip1, Paip2, Pak, Pak3, Pal1, pall, pan, PAN2, PAN3, Panx, papi, PAPLA1, Papss, Papst2, par-1, par-6, Parg, Paris, park, parvin,
pasha, pasi1, pasi2, Pask, Past1, Pat1, path, Patj, Patr-1, Patronin, Patsas, pav, Pax, Pbgs, pbl, Pbp49, Pbp95, Pc, PCB, Pcd, Pcf11, pch2, PCID2, Pcif1, pck,
Pcl, pcm, Pcmt, PCNA, PCNA2, pcs, pcx, Pcyt1, PDCD-5, Pdcd4, Pde11, Pde6, Pde8, Pde9, pdgy, Pdha, Pdhb, Pdk, Pdk1, pdm3, Pdp, Pdp1, Pdrg1, pds5, Pdss2,
Pdxk, PDZ-GEF, pea, Pect, Pef, PEK, pelo, pen-2, peng, Pep, Pepck1, Pepck2, per, Peritrophin-A, pes, Pex1, Pex10, Pex11ab, Pex11c, Pex12, Pex13, Pex14, Pex16, Pex19, Pex2,
Pex3, Pex5, Pex6, Pez, Pfas, Pfdn1, Pfdn2, Pfdn4, Pfdn5, Pfdn6, Pfk, Pfrx, Pgam5, Pgant1, Pgant2, Pgant4, Pgant5, Pgant6, Pgant7, Pgant9, PGAP1, PGAP2, PGAP3, PGAP5, pgc,
Pgd, Pgi, Pgk, Pgls, Pglym78, Pgm1, Pgm2a, PGRP-LA, PGRP-LB, PGRP-LC, PGRP-LD, PGRP-LE, PGRP-LF, PGRP-SA, PGRP-SC2, PGS1, ph-d, ph-p, PH4alphaEFB, Phae1, Phae2, Phax, Phb1, Phb2, pHCl-1,
PheRS-m, Phf5a, Phf7, PhKgamma, Phm, pho, phol, phr, phr6-4, Phs, phtf, Phyhd1, phyl, PI31, Pi3K21B, Pi3K59F, Pi3K68D, Pi3K92E, Pi4KIIalpha, Pi4KIIIalpha, pic, PICK1, pico, Picot, pie,
Piezo, Pif1, Pif1A, Pif1B, PIG-A, PIG-B, PIG-C, PIG-F, PIG-G, PIG-H, PIG-K, PIG-L, PIG-M, PIG-N, PIG-O, PIG-P, PIG-Q, PIG-T, PIG-U, PIG-V, PIG-Wa, PIG-Wb, PIG-X, PIG-Z, pigeon,
pigs, Pih1D1, pim, Pink1, Pino, pins, pinta, PIP5K59B, pippin, pira, pirk, Pis, Pisd, pit, pita, Pits, Pitslre, piwi, pix, pk, Pk34A, Pka-C1, Pka-C3, Pka-R1, Pka-R2,
pkaap, Pkc53E, Pkc98E, Pkn, Plap, Plc21C, PLCXD, Pldn, Plekhm1, PlexA, PlexB, Pli, pll, Plod, Plp, plu, plum, plx, Plzf, PMCA, Pmi, Pmm2, PMP34, Pms2, Pmvk,
pn, png, Pngl, PNKP, Pnn, PNPase, pnr, pns, pnt, pnut, PNUTS, Poc1, pod1, poe, Pof, PolA1, PolA2, PolD1, PolD3, POLDIP2, PolE1, PolE2, PolE4, PolG1, PolG2,
PolH, PolI, polo, PolQ, Polr1A, Polr1B, Polr1C, Polr1D, Polr1E, Polr1F, Polr1H, Polr2A, Polr2B, Polr2C, Polr2D, Polr2E, Polr2F, Polr2G, Polr2H, Polr2I, Polr2J, Polr2K, Polr2L, Polr2M, Polr3A,
Polr3B, Polr3C, Polr3D, Polr3E, Polr3F, Polr3G, Polr3H, Polr3I, Polr3K, PolrMT, polybromo, PolZ1, PolZ2, Pomp, pon, Pop1, Pop2, Pop4, Pop5, porin, POSH, Poxm, Pp1-87B, Pp1alpha-96A, Pp2A-29B,
Pp2B-14D, Pp2C1, Pp4-19C, Ppa, ppan, Ppat-Dpck, Ppcdc, Ppcs, PpD3, Pph13, ppk12, ppk21, ppk29, ppk5, ppl, Ppn, PPO3, Ppox, PPP1R15, PPP4R2r, pps, Ppt1, Ppt2, PpV, pr,
prage, PRAS40, Prat, PrBP, prd, prd1, pre-mod(mdg4)-AA, pre-mod(mdg4)-AB, pre-mod(mdg4)-AD, pre-mod(mdg4)-AE, pre-mod(mdg4)-B, pre-mod(mdg4)-C, pre-mod(mdg4)-E, pre-mod(mdg4)-G, pre-mod(mdg4)-H, pre-mod(mdg4)-I, pre-mod(mdg4)-J, pre-mod(mdg4)-K, pre-mod(mdg4)-L, pre-mod(mdg4)-N, pre-mod(mdg4)-O, pre-mod(mdg4)-P, pre-mod(mdg4)-T, pre-mod(mdg4)-U, pre-mod(mdg4)-V,
pre-mod(mdg4)-W, pre-mod(mdg4)-X, pre-mod(mdg4)-Y, pre-mod(mdg4)-Z, prel, Prestin, prg, Prim2, primo-1, Prip, PRL-1, Proc-R, prod, promL, pros, Prosalpha2, Prosalpha3, Prosalpha4, Prosalpha4T1, Prosalpha5, Prosalpha6, Prosalpha7, Prosap, Prosbeta1, Prosbeta2,
Prosbeta2R2, Prosbeta3, Prosbeta4, Prosbeta5, Prosbeta6, Prosbeta7, Prp16, Prp18, Prp19, Prp3, Prp31, Prp38, Prp39, Prp40, Prp4k, Prp5, Prp6, Prp8, Prps, prt, Prtl99C, prtp, Prx2, Prx3, Prx4,
Prx5, Prx6a, ps, Psa, Psc, Psf1, Psf2, Psf3, Psi, psidin, PSMG1, Psn, psq, pst, Pstk, ptc, Pten, pths, Ptip, PTP-ER, Ptp10D, Ptp4E, Ptp52F, Ptp61F, Ptp69D,
Ptp99A, Ptpa, Ptpmeg, Ptpmeg2, PTPMT1, Ptth, Ptx1, Pu, puc, puf, pug, pum, puml, Pur-alpha, Pura, Pus1, Pus10, Pus7, put, Pvf1, Pvf2, Pvf3, Pvr, PVRAP, px,
pxb, Pxt, pyd, pygo, PyK, Pym, pyr, Pyroxd1, pyx, pzg, QC, QIL1, qkr54B, qkr58E-1, qkr58E-2, qkr58E-3, qless, qm, qsm, Qsox1, qtc, qvr, r, r-l, r2d2,
Rab1, Rab10, Rab11, Rab14, Rab18, Rab19, Rab2, Rab21, Rab23, Rab26, Rab27, Rab3-GAP, Rab30, Rab32, Rab35, Rab39, Rab3GAP1, Rab4, Rab40, Rab5, Rab6, Rab7, Rab8, Rab9, Rabex-5,
RabGGTa, RabGGTb, RabX1, RabX6, Rac1, Rac2, RacGAP84C, Rack1, Rad1, Rad17, Rad23, rad50, Rad51D, Rad60, Rad9, Rae1, Raf, RAF2, RagA-B, RagC-D, Rai1, Rala, RalGPS, Ran, Ranbp16,
Ranbp21, RanBP3, RanBPM, RanGAP, ranshi, Rap1, Rap2l, RapGAP1, raptor, ras, Ras64B, Ras85D, RasGAP1, raskol, rasp, Rassf, RASSF8, Rat1, Ravus, raw, rb, Rb97D, Rbbp5, Rbcn-3A, Rbcn-3B,
Rbf, Rbf2, Rbfox1, Rbm13, Rbp1, Rbp1-like, Rbp6, Rbpn-5, Rbsn-5, Rca1, Rcc1, Rcd-1, Rcd1, Rcd2, Rcd4, Rcd5, Rchy1, rdgA, rdgB, rdgBbeta, rdog, rdx, Reck, RecQ4, RecQ5,
red, ReepA, ReepB, Reepl1, ref(2)P, Ref1, REG, Reg-2, Reg-5, Regnase-1, regucalcin, Rel, Remo, rempA, Rep, Reph, repo, Reps, rept, REPTOR, REPTOR-BP, retm, retn, Rev1, RfC3,
RfC38, RfC4, RFeSP, Rfk, Rfx, rg, Rga, Rgk1, Rgk3, Rgl, rgn, rgr, Rh3, Rh4, Rh5, Rhau, rhea, Rheb, rhi, rho, rho-4, rho-6, rho-7, Rho1, RhoBTB,
RhoGAP100F, RhoGAP15B, RhoGAP16F, RhoGAP18B, RhoGAP19D, RhoGAP1A, RhoGAP54D, RhoGAP5A, RhoGAP68F, RhoGAP71E, RhoGAP92B, RhoGAP93B, RhoGAPp190, RhoGDI, RhoGEF2, RhoGEF3, RhoGEF4, RhoL, RhoU, Rhp, rib, Ric, RIC-3, ric8a, Rich,
rictor, Rif1, Rift, rig, Rilpl, Rim, Rim2, rin, Rint1, RIOK1, RIOK2, Rip11, Ripalpha, Rlb1, Rlip, RluA-2, Rm62, Rme-8, RN-tre, RNASEK, RNaseMRP:RNA, RNaseX25, RNaseZ, Rnb, Rnf11,
Rnf146, RNF220, rngo, rnh1, rno, Rnp4F, RnpS1, RnrL, RnrS, ro, robl, robls54B, robo1, robo2, Roc1a, Roc2, rod, Roe1, rogdi, roh, Rok, rols, Root, Rop, roq,
rost, row, Rox8, RPA1, Rpe, Rph, Rpi, rpk, RpL10, RpL10Ab, RpL11, RpL12, RpL13, RpL13A, RpL14, RpL15, RpL17, RpL18, RpL18A, RpL19, RpL21, RpL22, RpL23, RpL23A, RpL24,
RpL24-like, RpL26, RpL27, RpL27A, RpL28, RpL29, RpL3, RpL30, RpL31, RpL32, RpL34a, RpL34b, RpL35, RpL35A, RpL36, RpL36A, RpL37-1, RpL37A, RpL38, RpL39, RpL4, RpL40, RpL41, RpL5, RpL6,
RpL7, RpL7-like, RpL7A, RpL8, RpL9, RpLP0, RpLP0-like, RpLP1, RpLP2, Rpn1, Rpn10, Rpn11, Rpn12, Rpn13, Rpn2, Rpn3, Rpn5, Rpn6, Rpn7, Rpn8, Rpn9, Rpp14a, Rpp20, Rpp21, Rpp25,
Rpp30, RpS10a, RpS10b, RpS11, RpS13, RpS14a, RpS14b, RpS15, RpS15Aa, RpS15Ab, RpS16, RpS17, RpS18, RpS19a, RpS19b, RpS2, RpS20, RpS21, RpS23, RpS24, RpS25, RpS26, RpS27, RpS27A, RpS28a,
RpS28b, RpS29, RpS3, RpS30, RpS3A, RpS4, RpS5a, RpS5b, RpS6, RpS7, RpS8, RpS9, Rpt1, Rpt2, Rpt3, Rpt3R, Rpt4, Rpt4R, Rpt5, Rpt6, Rpt6R, Rrp1, Rrp4, Rrp40, Rrp42,
Rrp45, Rrp46, Rrp47, Rrp5, Rrp6, Rs1, Rsbp15, Rsf1, rsh, Rsph1, Rsph3, rst, rswl, Rtc1, Rtca, RtcB, Rtel1, rtet, Rtf1, RtGEF, Rtnl1, Rtnl2, rtp, rtv, Rubicon,
rudhira, rumi, rump, rush, rut, rux, RYBP, RyR, S, S1P, S2P, S6k, S6kII, S6KL, SA1, Sac1, Saf-B, Saf6, SAK, salm, salr, sals, Sam-S, SamDC, Samtor,
Samuel, sano, Sans, Sap-r, Sap130, Sap30, Sap47, Sar1, Sara, Sarm, Sas-4, Sas-6, Sas10, sau, sav, sax, Saysd1, sba, Sbat, sbb, Sbds, Sbf, sbm, Sbp2, sbr,
Sc2, SC35, scaf, scaf6, SCaMC, Scamp, SCAP, SCAR, scaRNA:MeU5-C46, scaRNA:MeU5-G38, scat, SCCRO, SCCRO3, SCCRO4, Sce, sced, scf, Scgalpha, Scgbeta, schlank, Scm, scny, SCOT, Scox, Scp1,
Scp2, ScpX, Scr, scra, scramb1, scramb2, scrib, Scsalpha1, Scsalpha2, ScsbetaA, ScsbetaG, scu, scyl, sd, Sdb, Sdc, SdhA, Sdhaf3, SdhB, SdhBL, SdhC, SdhD, sdk, sds22, sdt,
sea, Sec10, Sec13, Sec15, Sec16, Sec20, Sec22, Sec23, Sec24AB, Sec24CD, Sec3, Sec31, Sec6, Sec61alpha, Sec61beta, Sec61gamma, Sec63, Sec71, Sec8, SecCl, Secp43, SecS, sei, Seipin, sel,
SelG, SelR, SelT, Sem1, Sema1a, Sema1b, Sema2a, Sema5c, Semp1, senju, Septin1, Septin2, Septin4, SERCA, Serinc, SerRS, SerT, sesB, Sesn, Set, Set1, Set2, Set8, Setd3, Setx,
sev, SF1, SF2, Sf3a1, Sf3a2, Sf3b1, Sf3b2, Sf3b3, Sf3b5, Sf3b6, sff, sfl, Sfmbt, Sfp24F, Sfp26Ad, Sfp53D, Sfp93F, Sfxn1-3, Sfxn2, Sgf11, Sgf29, sgg, sgl, sgll, Sgs3,
Sgsh, Sgt, Sgt1, Sh, Sh3beta, SH3PX1, shams, Shark, Shawn, Shc, shd, shf, shg, shi, Shmt, shn, shop, shot, shrb, Shrm, shtd, shu, shv, sicily, sick,
side-II, side-V, side-VII, side-VIII, Sidpn, sif, sigmar, Sik3, Sil1, sim, sima, simj, Sin1, Sin3A, sina, sinu, sip1, sip2, sip3, Sirt1, Sirt2, Sirt4, Sirt7, Sirup, sisA,
siz, SK, Sk2, skd, Ski6, SKIP, skl, Skp2, SkpA, SkpB, sktl, sky, sl, slam, slbo, Slbp, Slc25A46a, Slc45-1, SLC5A11, Sld5, sle, slgA, Slh, sli, slif,
Slik, slim, Slimp, SLIRP1, SLIRP2, sll, Slmap, slmb, slmo, slo, SLO2, Slob, sloth1, sloth2, slpr, Slu7, slv, slx1, sm, smash, SmB, SMC1, SMC2, SMC3, SMC6,
SmD1, SmD2, SmD3, SmE, SmF, smg, Smg5, Smg6, smid, Smn, smo, smog, Smox, smp-30, Sms, SMSr, Smu1, Smug, Smurf, Smyd3, Smyd4-1, Smyd4-3, Smyd4-4, Smyd5, SmydA-6,
SmydA-8, sn, snama, Snap24, Snap29, Snapin, sncRNA:128, sncRNA:157, sncRNA:204, sncRNA:641, sncRNA:649, sncRNA:838, sncRNA:CR43603, sncRNA:CR43701, snf, SNF4Agamma, sni, Snm1, sno, Snoo, snoRNA:185, snoRNA:229, snoRNA:291, snoRNA:2R:9445205, snoRNA:2R:9445410,
snoRNA:CG31191-a, snoRNA:CG43051-a, snoRNA:Dek-a, snoRNA:Edc3-a, snoRNA:gcl-a, snoRNA:hts-a, snoRNA:Irbp-a, snoRNA:M, snoRNA:Me18S-A1576, snoRNA:Me18S-A1806, snoRNA:Me18S-A469, snoRNA:Me18S-C1096, snoRNA:Me18S-C1366, snoRNA:Me18S-C1831, snoRNA:Me18S-C1968, snoRNA:Me18S-C419, snoRNA:Me18S-G1620, snoRNA:Me18S-U1356a, snoRNA:Me18S-U1356b, snoRNA:Me28S-A1322, snoRNA:Me28S-A1666a, snoRNA:Me28S-A2113, snoRNA:Me28S-A3407a, snoRNA:Me28S-A774a, snoRNA:Me28S-A774b,
snoRNA:Me28S-C2645a, snoRNA:Me28S-C2645b, snoRNA:Me28S-C2645c, snoRNA:Me28S-C3227a, snoRNA:Me28S-C3227b, snoRNA:Me28S-G2173, snoRNA:Me28S-G3081a, snoRNA:Me28S-G3253, snoRNA:Me28S-G3255a, snoRNA:Me28S-G980, snoRNA:Me28S-U1848, snoRNA:Me28S-U2134a, snoRNA:Me28S-U2134b, snoRNA:Me28S-U3344a, snoRNA:MeU6-C68, snoRNA:Or-aca2, snoRNA:Or-aca4, snoRNA:Or-aca5, snoRNA:Or-CD11a, snoRNA:Or-CD11b, snoRNA:Or-CD11c, snoRNA:Or-CD8, snoRNA:Psi18S-1086, snoRNA:Psi18S-1275, snoRNA:Psi18S-1295,
snoRNA:Psi18S-1347a, snoRNA:Psi18S-1389a, snoRNA:Psi18S-1389b, snoRNA:Psi18S-176, snoRNA:Psi18S-525a, snoRNA:Psi18S-640a, snoRNA:Psi18S-841a, snoRNA:Psi18S-841b, snoRNA:Psi18S-920, snoRNA:Psi18S-996, snoRNA:Psi28S-1153, snoRNA:Psi28S-1175a, snoRNA:Psi28S-1232, snoRNA:Psi28S-2444, snoRNA:Psi28S-2562, snoRNA:Psi28S-2622, snoRNA:Psi28S-2626, snoRNA:Psi28S-2648, snoRNA:Psi28S-2949, snoRNA:Psi28S-3308, snoRNA:Psi28S-3316b, snoRNA:Psi28S-3316c, snoRNA:Psi28S-3327a, snoRNA:Psi28S-3342, snoRNA:Psi28S-3378,
snoRNA:Psi28S-3385b, snoRNA:SC35-a, snoRNA:SC35-b, snoRNA:U14:30Ea, snoRNA:U14:30Eb, snoRNA:U3:54Aa, snoRNA:U3:54Ab, snoRNA:U3:9B, snoRNA:U49:66Da, snoRNA:U49:66Db, Snp, sNPF, Snr1, Snrk, snRNA:LU, snRNA:U11, snRNA:U12, snRNA:U1:21D, snRNA:U1:82Eb, snRNA:U1:95Ca, snRNA:U2:34ABa, snRNA:U2:34ABb, snRNA:U2:34ABc, snRNA:U2:38ABb, snRNA:U4:38AB,
snRNA:U4:39B, snRNA:U5:34A, snRNA:U5:35D, snRNA:U5:38ABa, snRNA:U5:63BC, snRNA:U6:96Aa, snRNA:U6:96Ab, snRNA:U6:96Ac, snRNA:U7, snRNP-U1-70K, snRNP-U1-C, SNRPG, sns, Snx1, Snx16, Snx17, Snx21, Snx27, Snx3, Snx6, snz, so, Sobp, Socs16D, Socs36E,
Socs44A, Sod1, Sod2, sofe, sog, sol, solo, Son, sordd1, Sos, sosie, soti, sotv, Sou, sowah, Sox102F, Sox14, Sox21a, Sox21b, SoxN, SoYb, Sp1, SP1173, sp3, Sp7,
spag, SPARC, spartin, spas, Spase12, Spase22-23, Spase25, Spc105R, Spc25, spd-2, spdi, SpdS, Spec2, spel1, spen, Spf30, Spf45, spg, Spg7, sphe, spi, spict, spidey, spin, Spindly,
spir, spirit, Sply, Spn, spn-A, spn-B, spn-D, spn-E, spn-F, Spn27A, Spn28Db, Spn31A, Spn42Da, Spn55B, Spn77Ba, Spn77Bb, Spn88Ea, Spn88Eb, SPoCk, spoon, Spp, SppL, Spps, Spred, spri,
Sps1, Sps2, Spt, Spt-I, Spt20, spt4, Spt5, Spt6, Spt7, Sptr, Sptz, Spx, spz, spz6, sqa, sqd, sqh, Sqor, squ, sqz, sr, sra, Sras, Src42A, Src64B,
SREBP, Srg3, srl, Srlp, srp, Srp14, Srp19, Srp54, Srp54k, Srp68, Srp72, Srp9, SrpRalpha, SrpRbeta, Srrm1, Srrm234, srw, Srx, Sry-alpha, Sry-beta, Sry-delta, ss, Ssadh, Ssb-c31a, Ssdp,
Sse, ssh, Ssl1, ssp, ssp2, ssp3, SsRbeta, Ssrp, sstn, Ssu72, ssx, st, St3, sta, stac, Stacl, stai, Stam, stan, Start1, stas, Stat92E, stau, stc, stck,
ste24a, step, stg, sti, stil, Stim, Sting, Stip1, stj, stl, Stlk, stmA, Stoml2, strat, Strip, Strn-Mlck, Strump, Stt3A, Stt3B, STUB1, stumps, sturkopf, stwl, stx, sty,
Su(dx), su(f), Su(fu), Su(H), su(Hw), Su(P), su(r), su(sable), Su(Tpl), Su(var)2-10, Su(var)2-HP2, Su(var)205, Su(var)3-3, Su(var)3-7, su(w[a]), Su(z)12, Su(z)2, sub, subdued, sug, Sulf1, Sumo, sun, sunn, superdeath,
Sur-8, Surf1, Surf4, Surf6, sut1, sut3, SuUR, Suv3, Svil, Svip, svp, svr, sw, swa, swaPsi, swi2, Swim, SWIP, Swip-1, swm, sws, Sws1, Swt1, sxc, Sxl,
Syb, syd, Sym, Syn, Syn2, Synd, Syngr, Synj, Syp, Syt1, Syt12, Syt14, Syt4, Sytalpha, Sytbeta, Syx13, Syx16, Syx17, Syx18, Syx1A, Syx5, Syx6, Syx7, Syx8, T3dh,
T48, Tab2, tacc, Tace, Taf1, Taf10, Taf10b, Taf11, Taf12, Taf13, TAF1B, TAF1C-like, Taf2, Taf3, Taf4, Taf5, Taf6, Taf7, Taf8, Taf9, tai, Tailor, Tak1, Taldo, tamo,
Tango10, Tango11, Tango14, Tango2, Tango5, Tango6, Tango9, tank, tant, Tao, Tap42, tapas, Tapdelta, tara, Targ1, Targ2, Targ3, Task6, Task7, Tasp1, tau, tay, Taz, Tb, Tbc1d15-17,
Tbc1d22, TBC1D23, TBC1D5, TBC1d7, Tbc1d8-9, Tbca, Tbcc, Tbcd, Tbce, Tbh, Tbp, TBPH, Tcs1, Tcs3, Tcs4, Tcs5, Tcs6, Tctp, Tdg, Tdrd3, tea, tef, tefu, Teh1, Tehao,
tei, tej, Tektin-C, temp, Ten-a, Ten-m, Tep1, Tep2, Tep3, Tep4, Tes, Tet, tex, tey, TFAM, Tfb1, Tfb4, Tfb5, TfIIA-L, TfIIA-S, TfIIB, TfIIEalpha, TfIIEbeta, TfIIFalpha, TfIIFbeta,
TfIIS, Tg, Tgi, tgo, Tgs1, Tgt, TH1, THADA, THG, tHMG1, tHMG2, tho2, thoc5, thoc6, thoc7, Thor, thr, ThrRS, ths, thw, Tie, Tif-IA, Tig, Tim10, Tim17a2,
Tim17b, Tim17b1, Tim23, Tim8, Tim9a, Tim9b, timeout, Timp, tin, Tina-1, tinc, Tip60, tipE, Tis11, Tk, tko, tkv, Tl, Tlk, Tm1, TM4SF, TM9SF2, TM9SF3, TM9SF4, Tmem131,
Tmem18, Tmem214, TMEM216, Tmem43, Tmep, Tmf, Tmhs, tmod, Tmtc1, Tmtc2, Tmtc3, Tmtc4, Tmx3, tna, Tnks, Tnpo, Tnpo-SR, Tob, toc, tok, Toll-7, Tollo, Tom20, Tom40, Tom7,
Tom70, Tomosyn, Top1, Top2, Top3alpha, Top3beta, tor, TORIP, Torsin, tos, tou, tous, tow, TP53INP, Tpc1, Tpi, TpnC73F, TppII, Tpr2, Tpst, Tpt, tra, tra2, Traf4, Traf6,
tral, TRAM, Trap1, trbd, trbl, trc, Trc8, Tre1, Treh, trem, Tret1-1, Trf, Trf2, Trf4-1, Trf4-2, trh, trio, Trissin, Trl, Trm7-32, Trm7-34, Trmt112, Trmt6, Trmt61, tRNA:Ala-AGC-2-1,
tRNA:Ala-AGC-2-11, tRNA:Ala-AGC-2-6, tRNA:Ala-AGC-2-7, tRNA:Ala-AGC-2-8, tRNA:Ala-CGC-1-1, tRNA:Ala-CGC-1-2, tRNA:Ala-CGC-1-3, tRNA:Ala-TGC-1-1, tRNA:Ala-TGC-2-1, tRNA:Arg-ACG-1-1, tRNA:Arg-ACG-1-2, tRNA:Arg-ACG-1-3, tRNA:Arg-ACG-1-4, tRNA:Arg-CCT-1-2, tRNA:Arg-CCT-1-3, tRNA:Arg-TCG-2-2, tRNA:Arg-TCG-2-4, tRNA:Arg-TCT-1-1, tRNA:Asn-GTT-1-1, tRNA:Asn-GTT-1-3, tRNA:Asn-GTT-1-5, tRNA:Asn-GTT-1-6, tRNA:Asp-GTC-1-4, tRNA:Asp-GTC-1-5, tRNA:Asp-GTC-1-6,
tRNA:Asp-GTC-2-1, tRNA:Asp-GTC-3-1, tRNA:Cys-GCA-1-1, tRNA:Cys-GCA-1-2, tRNA:Cys-GCA-1-3, tRNA:Cys-GCA-2-1, tRNA:Gln-CTG-2-2, tRNA:Gln-CTG-2-3, tRNA:Gln-CTG-2-5, tRNA:Gln-CTG-4-1, tRNA:Glu-CTC-1-1, tRNA:Glu-CTC-2-1, tRNA:Glu-CTC-2-2, tRNA:Glu-CTC-2-3, tRNA:Glu-CTC-3-8, tRNA:Glu-CTC-3-9, tRNA:Glu-CTC-5-1Psi, tRNA:Glu-TTC-1-1, tRNA:Glu-TTC-1-2, tRNA:Glu-TTC-1-4, tRNA:Glu-TTC-1-5, tRNA:Glu-TTC-1-6, tRNA:Gly-GCC-1-1, tRNA:Gly-GCC-1-12, tRNA:Gly-GCC-1-13,
tRNA:Gly-GCC-1-3, tRNA:Gly-TCC-1-1, tRNA:Gly-TCC-1-2, tRNA:Gly-TCC-1-3, tRNA:Gly-TCC-1-4, tRNA:Gly-TCC-2-2, tRNA:His-GTG-1-1, tRNA:His-GTG-1-2, tRNA:His-GTG-1-3, tRNA:His-GTG-1-4, tRNA:His-GTG-1-5, tRNA:His-GTG-2-1Psi, tRNA:Ile-AAT-1-3, tRNA:Ile-AAT-1-4, tRNA:Ile-AAT-1-5, tRNA:Ile-AAT-1-6, tRNA:Ile-AAT-1-7, tRNA:Ile-AAT-1-8, tRNA:Ile-AAT-2-1Psi, tRNA:Ile-TAT-1-1, tRNA:Ile-TAT-1-2, tRNA:iMet-CAT-1-1, tRNA:iMet-CAT-1-2, tRNA:iMet-CAT-1-4, tRNA:iMet-CAT-1-5,
tRNA:Leu-AAG-1-1, tRNA:Leu-AAG-1-2, tRNA:Leu-AAG-1-3, tRNA:Leu-AAG-1-4, tRNA:Leu-CAA-1-1, tRNA:Leu-CAA-2-1, tRNA:Leu-CAA-2-2, tRNA:Leu-CAA-2-3, tRNA:Leu-CAG-1-1, tRNA:Leu-CAG-1-2, tRNA:Leu-CAG-1-3, tRNA:Leu-CAG-1-4, tRNA:Leu-CAG-1-5, tRNA:Leu-CAG-1-6, tRNA:Leu-TAA-2-1, tRNA:Leu-TAA-4-1, tRNA:Leu-TAG-1-1, tRNA:Leu-TAG-1-2, tRNA:Lys-CTT-1-1, tRNA:Lys-CTT-1-10, tRNA:Lys-CTT-1-11, tRNA:Lys-CTT-1-12, tRNA:Lys-CTT-1-5, tRNA:Lys-CTT-2-1Psi, tRNA:Lys-TTT-1-1,
tRNA:Lys-TTT-2-1, tRNA:Lys-TTT-2-5, tRNA:Met-CAT-1-1, tRNA:Met-CAT-1-2, tRNA:Phe-GAA-1-3, tRNA:Phe-GAA-1-4, tRNA:Phe-GAA-1-5, tRNA:Phe-GAA-1-6, tRNA:Phe-GAA-1-7, tRNA:Pro-AGG-1-1, tRNA:Pro-AGG-1-2, tRNA:Pro-AGG-1-3, tRNA:Pro-AGG-1-4, tRNA:Pro-CGG-1-1, tRNA:Pro-CGG-2-1, tRNA:Pro-CGG-2-2, tRNA:Pro-CGG-2-3, tRNA:Pro-TGG-1-1, tRNA:Pro-TGG-1-4, tRNA:Pro-TGG-1-5, tRNA:Ser-AGA-2-1, tRNA:Ser-AGA-2-2, tRNA:Ser-AGA-2-4, tRNA:Ser-AGA-3-1, tRNA:Ser-CGA-1-4,
tRNA:Ser-GCT-1-1, tRNA:Ser-GCT-2-4, tRNA:Ser-GCT-2-5, tRNA:Ser-TGA-1-1, tRNA:Ser-TGA-2-1, tRNA:Thr-AGT-1-2, tRNA:Thr-AGT-1-4, tRNA:Thr-AGT-1-5, tRNA:Thr-AGT-1-6, tRNA:Thr-AGT-1-7, tRNA:Thr-AGT-2-1, tRNA:Thr-CGT-1-1, tRNA:Thr-CGT-1-2, tRNA:Thr-CGT-1-3, tRNA:Thr-TGT-2-1, tRNA:Thr-TGT-2-3, tRNA:Trp-CCA-2-2, tRNA:Trp-CCA-2-3, tRNA:Trp-CCA-2-4, tRNA:Trp-CCA-2-5, tRNA:Trp-CCA-2-6, tRNA:Tyr-GTA-1-4, tRNA:Tyr-GTA-1-5, tRNA:Tyr-GTA-1-7, tRNA:Tyr-GTA-1-8,
tRNA:Val-AAC-2-1, tRNA:Val-AAC-2-2, tRNA:Val-CAC-1-1, tRNA:Val-CAC-2-2, tRNA:Val-CAC-2-3, tRNA:Val-CAC-2-6, tRNA:Val-TAC-1-1, tRNA:Val-TAC-1-2, trol, Trp1, Trpgamma, Trpm, TrpRS, TrpRS-m, trr, Trs20, Trs23, Trs31, Trs33, trsn, trus, trx, Trx2, Trxr1, TrxT,
Try29F, Ts, Tsc1, Tsen15, Tsen2, Tsen34, Tsen54, Tsf2, Tsf3, TSG101, tsl, Tsp, Tsp26A, Tsp39D, Tsp3A, Tsp42Ed, Tsp42Ee, Tsp42Ef, Tsp42Eo, Tsp47F, Tsp66E, Tsp86D, Tsp96F, Tspo, tsr,
Tsr1, tsu, Ttc1, Ttc19, Ttc7, Ttd14, tth, Tti1, ttk, TTLL12, TTLL15, TTLL4A, TTLL4B, TTLL5, ttm50, ttv, tty, tub, tud, Tudor-SN, tum, tun, tup, Tusp, tut,
tw, TwdlG, TwdlH, TwdlU, twe, tweek, twf, twi, twin, twit, twr, tws, twy, twz, tx, Txl, tyf, tyn, TyrRS, TyrRS-m, tzn, U2A, U2af38, U2af50, U3-55K,
U4-U6-60K, Uba1, Uba2, Uba3, Uba4, Uba5, Ubc10, Ubc2, Ubc4, Ubc6, Ubc7, UbcE2H, UbcE2M, Ube3a, Ube4A, Ube4B, Ubi-p5E, Ubi-p63E, ubl, UBL3, Ublcp1, Ubqn, Ubr1, Ubr3, Uch,
Uch-L5, Uck, Ucp4A, udd, udt, Uev1A, Ufc1, Ufd1, Ufd4, Ufl1, Ufsp2, Ugalt, Uggt, UGP, Ugt302C1, Ugt303B2, Ugt316A1, Ugt35A1, Ugt35C1, Ugt35D1, Ugt36A1, Ugt36F1, Ugt49C1, Ugt50B3, Uhg1,
Uhg2, Uhg3, Uhg4, Uhg5, Uhg8, UK114, Ulp1, unc, unc-104, Unc-115a, unc-119, unc-13, unc-4, unc-5, Unc-76, Unc50, uncNacbeta, und, unk, Unr, upd2, Upf1, Upf2, upSET, Uqcc1,
UQCR-11, UQCR-14, UQCR-6.4, UQCR-C1, UQCR-C2, UQCR-Q, uri, Urm1, Urod, Uros1, Use1, Usf, ush, usp, Usp1, Usp10, Usp12-46, Usp14, Usp15-31, Usp16-45, Usp2, Usp20-33, Usp30, Usp32, Usp39,
Usp47, Usp5, Usp7, Usp8, Utx, Uxs, Uxt, uzip, VAChT, ValRS, ValRS-m, Vamp7, Vang, vap, Vap33, vari, vas, Vav, veil, veli, velo, Veneno, ver, vers, vg,
Vha100-1, Vha100-2, Vha100-4, Vha13, Vha14-1, Vha16-1, Vha16-5, Vha26, Vha36-1, Vha55, Vha68-1, Vha68-2, VhaAC39-1, VhaAC39-2, VhaAC45, VhaM9.7-a, VhaM9.7-b, VhaM9.7-c, VhaPPA1-1, VhaSFD, Vhl, viaf, vib, vig, vig2,
vih, vimar, Vinc, vir, vir-1, vis, vito, vkg, vlc, Vlet, vls, Vm32E, Vmat, Vml, vn, vnc, Vps11, Vps13, Vps13B, Vps13D, Vps16A, Vps16B, Vps2, Vps20, Vps24,
Vps25, Vps26, Vps28, Vps29, Vps33B, Vps35, Vps36, Vps37B, Vps39, Vps4, Vps45, Vps50, Vps52, Vps53, Vps60, Vps8, vret, vri, Vrp1, vsg, Vsp37A, Vsx1, Vsx2, Vta1, vtd,
Vti1a, vvl, w, wac, wake, wal, wap, wapl, wash, WASp, waw, wb, Wbp2, wcd, wcy, wda, wdb, wde, Wdfy2, wdn, wdp, Wdr24, Wdr33, Wdr37, Wdr59,
Wdr62, WDR79, Wdr81, Wdr82, Wdr92, wds, wech, Wee1, wek, wfs1, wg, wge, wgn, whd, wit, wkd, wls, wmd, wnd, Wnk, Wnt5, woc, wol, wrd, wrm1,
wrm2, WRNexo, Wsck, wts, wuho, wun, wun2, wupA, wus, Wwox, X11L, X11Lbeta, x16, Xbp1, Xe7, xit, XNP, Xpac, Xpc, Xpd, Xport-A, Xport-B, XRCC1, Xrcc2, Xrp1,
Xxylt, yata, yellow-c, yellow-f, yellow-f2, yellow-h, yem, Yeti, yin, Yip1d1, yip2, yki, Ykt6, yl, YL-1, YME1L, Yod1, Ype, Ypel, yps, yrt, Ythdc1, Ythdf, ytr, yuri,
z, Z600, Zaf1, ZAP3, Zasp52, Zasp66, ZC3H3, Zcchc7, zda, Zdhhc8, zetaCOP, zf30C, zfh1, zfh2, Zfrp8, Zif, Zip102B, Zip42C.1, Zip48C, Zip71B, Zip88E, Zip89B, Zip99C, ZIPIC, Zir,
Ziz, zld, Zmynd8, Zn72D, ZnT35C, ZnT41F, ZnT49B, ZnT63C, ZnT77C, ZnT86D, zormin, zpg, Zpr1, zuc, Zw, Zw10, Zwilch, Zyx
